# ZBBX

Organism: Homo sapiens
Source: Enrichr library BioPlex 2017
Set type: proteins that physically interact with the named protein or belong to its complex
Resource: http://bioplex.hms.harvard.edu/

Genes (25):
AMY1C, CELSR1, CELSR2, DHX32, DNM1, DNM2, DNM3, FAT3, FAT4, FREM2, FZD3, HECTD3, HERC1, IFFO1, IGHA1, KIAA0232, LRP4, POLA2, POLE, SORL1, TBC1D17, URI1, WDR62, ZG16B, ZZEF1
